Organism: Mus musculus
Source: UniBind robust binding sites
Method: ChIP-seq peaks with a well-placed motif match, within 1000 bases of a transcription start site; from most of the collection's experiments

Genes with a site, most supported first (110):
Slc67a2, Gm37039, ENSMUSG00000093843, Mir6352, Asb1, Phlpp1, Gm20753, Clasp1, ENSMUSG00000106377, Ddx59, 9230116N13Rik, Gm22966, Alyref2, ENSMUSG00000094668, ENSMUSG00000083017, Snord118, Gm12306, Polr2a, Fbxo47, Gm11630, Thra, Aarsd1, Gm22711, ENSMUSG00000105884, ENSMUSG00000086078,
Rab10os, Laptm4a, Fancm, Gm47870, ENSMUSG00000112971, H2ac15, H2bc15, ENSMUSG00000105580, Thoc3, Mcpt-ps1, Dpysl2, Gm5464, Gm19883, Tyw2, Tob2, Gm49476, Lncppara, Cntn1, Gm17546, Gm15885, Gnb1l, Rtl10, St6gal1, BC106179, Wtap,
Pura, Coro1b, Esrra, Bscl2, Gng3, ENSMUSG00000100417, Gm16298, Camk1d, Gm13219, Carlr, B3galt9, ENSMUSG00000027022, Fnbp4, Ahcy, ENSMUSG00000109877, Platr27, Stx16, Skil, ENSMUSG00000105444, Rbm46, Lmna, ENSMUSG00000065236, Pogz, Col25a1, 4930519L02Rik,
Fam219a, Dnai1, ENSMUSG00000088295, Dynlt5, ENSMUSG00000094405, Crlf2, E130006D01Rik, ENSMUSG00000106691, Mir7228, St7, Gm42852, ENSMUSG00000107584, Gadd45a, E230016M11Rik, Gata2, Zfp384, Lockd, Gm20715, Emc10, Garin5a, 2900076A07Rik, Rnf169, Fchsd2, Gm23847, Ell,
Gm26971, Raver1, ENSMUSG00000086016, ENSMUSG00000111497, Gm22571, Gm23344, ENSMUSG00000094411, Ibtk, ENSMUSG00000103715, Gm28618

Transcription factor: Pou3f1 (POU domain, class 3, transcription factor 1)
